IKZF2 (IKAROS family zinc finger 2)
Homo sapiens, ChEA3 tissue library, lymphatic

Content: genes co-expressed with the factor in samples of this tissue

Co-expressed genes (300):
ELOVL4, TFDP2, TCF12, CAMK4, CD1E, UGT3A2, E2F2, PAFAH2, TRBV4-3, CD1B, RAG2, CALN1, CD1A, TCF7, SCAI, TRBV12-5, TBC1D19, TRBC2, RAG1, THEMIS, SATB1, PITPNM2, CD8B2, GRAP2, CCR9,
MAP1A, CHRNA3, BCL11B, CEP128, BHLHE23, LZTFL1, CHD1, SH2D7, GSE1, PXYLP1, N4BP2, CD8B, TRBV12-3, TRBV12-4, MTA3, TSHR, PTCRA, PLCL1, ARPP21, CD3G, CEP85L, ANAPC1P1, SLC7A3, SH3GL3, LCK,
CCDC171, MKI67, DNTT, NEIL3, TRBV9, FBXL12, TOP2A, LEF1, NLGN4X, LAIR1, TTK, TENM1, CDK6, CCL25, RP11-723O4.6, EPHB6, ABCD3, TRBV3-2, STMN1, MAL, TRBV15, GAPDHP37, SP4, TBATA, GAL3ST4,
ASPM, CFC1, SMPD3, MCHR1, OR10T2, GJB6, TRBV6-2, ARID2, UHRF1, AQP3, SLC7A6, H2AC14, PRSS16, DGKA, HIPK1, TRBV5-6, TRBV8-2, SSBP2, PTP4A2, TRBV20-1, TRBV4-1, ZNF280D, TRBC1, LYST, H2AC8,
TERT, EI24P2, ITGA4, SSTR3, H2AC16, LDLRAD4, H4C3, H2BC6, GPRASP3P1, CCR12P, H2BC9, RPL7P45, TTC7A, TRAV41, TRBV5-7, ARL5C, OPALIN, PSMB11, MOB1B, KCNA2, TRAT1, H2BC13, H4C11, MPHOSPH9, H2BC7,
AOX3P, NUCB2, PDS5B, H3C7, TRBV5-5, EDEM1, CD3E, RNASEH2B, TUBB, TRBV1, ZNF496, IRS4, C11orf16, PLCH1, H4C1, MTCO2P1, TRBV30, GFI1, TASP1, H3C2, KNL1, SLC46A2, GCNT4, TRBV13, TRAV40,
PRKCG, H3C4, TRBV4-2, PTAR1, H3C11, H4C6, ADA, OR10T1P, PPP1R1C, H3C10, TRBV6-7, CIB2, H2BC14, H2BC17, H2AC20, H4C4, H1-3, TRAJ11, RAD23BP1, FOXN1, H2BC3, AC074375.1, ST8SIA2, H2BC10, MYB,
PRKCQ, AC007253.1, ADORA2A, H2AC13, CD3D, TRAV22, CTB-14A14.2, TMPO, H1-5, TRDMT1, H2BC4, ZBED2, CAPSL, H2BC27P, KIF15, HSPA8P20, TRAJ51, MDM4, LBR, VWC2L, TRAJ40, TRBV6-1, EPX, KRT17P1, H3C3,
HNRNPA3P11, SOX4, NAT14, CEP78, ARHGAP19, LRP12, MAPRE2, KCNG3, ATP10B, IGHV3-19, GNA15, GLCCI1, H3C8, H2BC12L, H4C14, SH2D1A, MED13L, H2BC5, TRAJ13, DRP2, NCAPD2, DR1, SRY, TTLL2, RPL17P3,
STAU2, H1-2, G2E3, NMNAT1P1, KIF14, RIC8B, RP11-114N19.5, PNMA8A, CYP2U1, H2AC19, DEFA6, SLAIN1, MSI2, TRAJ38, TRBV6-5, HES3, SMC4, JPH1, SLIT1, PRSS59P, TRAJ14, TOX, ITPR2, RP11-764I5.1, LETM1,
RP11-424C20.2, ERAP1, PGBD4P1, SMIM24, USP32P3, SLC17A8, AL109927.1, DMRT2, AXIN2, SEPTIN6, FAM163A, ABCF2P2, TRBV7-4, FAM106A, RP11-666F17.2, ABCG4, IL36A, TESPA1, TRAV26-2, CEP70, HMGN2, H2AC12, H1-4, IGHVIII-11-1, UBE2V2P2,
AC006994.1, BUB1B, MAPK4, SKA3, H2AC17, ATAD5, NUSAP1, DLGAP5, TOX2, LRRN3, TRBV10-3, TRAV2, HDAC7, RPL35AP18, TRBV12-2, RP11-402K9.1, RBBP4, PHIP, TRBV5-4, H2AC15, CD8A, AC159540.14, ARHGEF6, ACVR2B, GABRA1
